LRRC37A15P
Homo sapiens, miEAA, NPInter mature

microRNAs (23):
- hsa-miR-10a-3p
- hsa-miR-10b-3p
- hsa-miR-204-3p
- hsa-miR-211-3p
- hsa-miR-212-5p
- hsa-miR-22-3p
- hsa-miR-31-5p
- hsa-miR-339-5p
- hsa-miR-365a-3p
- hsa-miR-365b-3p
- hsa-miR-378a-5p
- hsa-miR-378b
- hsa-miR-378c
- hsa-miR-378d
- hsa-miR-378e
- hsa-miR-378f
- hsa-miR-378h
- hsa-miR-378i
- hsa-miR-422a
- hsa-miR-485-3p
- hsa-miR-506-3p
- hsa-miR-5195-3p
- hsa-miR-6884-5p
